# delta dna polymerase complex

Organism: Homo sapiens
Source: Harmonizome dataset COMPARTMENTS Curated Protein Localization Evidence Scores
Set type: cellular component
Association: protein-cellular component associations by integrating evidence from manual literature curation
Measurement: association by literature curation

A multimeric DNA polymerase enzyme complex which differs in composition amongst species; in humans it is a heterotetramer of four subunits of approximately 125, 50, 68 and 12kDa, while in S. cerevisiae, it has three different subunits which form a heterotrimer, and the active enzyme is a dimer of this heterotrimer. Functions in DNA replication, mismatch repair and excision repair. (Gene Ontology, GO_0043625)

Genes (4):
POLD3, NEXMIF, POLD1, POLD2
